Signal regulatory protein family interactions
Homo sapiens, Harmonizome dataset Reactome Pathways 2024

Link: https://reactome.org/PathwayBrowser/#/R-HSA-391160
Set type: pathway
Association: protein-pathway associations from curated pathways
Measurement: association by literature curation

Genes (16):
SKAP2, TYROBP, SFTPA2, SIRPA, SRC, SFTPD, PTPN6, PTK2B, FYB1, GRB2, PTK2, CD47, SIRPG, SFTPA1, SIRPB1, PTPN11
